# PD242943

Organism: Homo sapiens
Source: Probes & Drugs

Targets (12):
- CHRNA6 (cholinergic receptor nicotinic alpha 6 subunit): biochemical pActivity 5.23
- CHRNA3 (cholinergic receptor nicotinic alpha 3 subunit): biochemical pActivity 5.23
- CHRNA7 (cholinergic receptor nicotinic alpha 7 subunit): biochemical pActivity 5.23
- CHRNB3 (cholinergic receptor nicotinic beta 3 subunit): biochemical pActivity 5.23
- CHRNA2 (cholinergic receptor nicotinic alpha 2 subunit): biochemical pActivity 5.23
- CHRNB2 (cholinergic receptor nicotinic beta 2 subunit): biochemical pActivity 5.23
- CHRNA5 (cholinergic receptor nicotinic alpha 5 subunit): biochemical pActivity 5.23
- CHRNA10 (cholinergic receptor nicotinic alpha 10 subunit): biochemical pActivity 5.23
- CHRNA4 (cholinergic receptor nicotinic alpha 4 subunit): biochemical pActivity 5.23
- HTR2B (5-hydroxytryptamine receptor 2B): biochemical pActivity 5.32
- CHRNA9 (cholinergic receptor nicotinic alpha 9 subunit): biochemical pActivity 5.23
- CHRNB4 (cholinergic receptor nicotinic beta 4 subunit): biochemical pActivity 5.23
